neural crest cell fate commitment
Rattus norvegicus, Gene Ontology annotations

The process in which a cell becomes committed to become a neural crest cell.

Identifier: GO:0014034
Parent terms: is a stem cell fate commitment; part of neural crest formation; part of neural crest cell differentiation
Child terms with annotated genes: neural crest cell fate specification (1)
Aspect: biological process
Evidence codes: IEA electronic annotation; ISO sequence orthology

Genes annotated directly (3):
- Edn1 (endothelin 1): involved in, IEA; ISO
- Ednra (endothelin receptor type A): involved in, ISO
- Sfrp1 (secreted frizzled-related protein 1): acts upstream of or within, ISO

Further genes annotated to more specific terms (1):
Gsc
